Organism: Homo sapiens
Source: Human Phenotype Ontology gene annotations

Genes with this phenotype in their diseases (3):
- RAG2 (recombination activating 2): Omenn syndrome (OMIM:603554, 1/1)
- RAG1 (recombination activating 1): Omenn syndrome (OMIM:603554, 1/1)
- DCLRE1C (DNA cross-link repair 1C): Omenn syndrome (OMIM:603554, 1/1)

Phenotype: Subcutaneous abscess
A circumscribed area of pus or necrotic debris located in the subcutaneous tissue (subcutaneous fat layer), below the dermis.
Identifier: HP:0020116
Parent terms: is a Abscess
